Organism: Homo sapiens
Source: DisGeNET, all sources
Class: Disease or Syndrome

Score 0.3 or more (6):
PAX3, MITF, SOX10, EDN3, EDNRB, SNAI2

Score 0.1 to 0.3 (1):
- AEBP2 (AE binding protein 2)

Score below 0.1, mostly text-mined (14):
GJB2, ABO, ALPP, ASS1, COL4A5, EPHA4, KIT, PAX6, PTPN11, RET, TYR, KMT2D, ONECUT2, CHD7

Disease: Waardenburg Syndrome
UMLS: C3266898
